CORUM Protein Complexes
Organism: Homo sapiens
Source: Harmonizome
Proteins participating in complexes by manual literature curation

CDK8, MED6, PARP1 (CDK8-MED6-PARP1 complex)
CPSF6, ITCH, NUDT21, POLR2A, UBAP2L (CPSF6-ITCH-NUDT21-POLR2A-UBAP2L complex)
CCNB2, CDK1 (CCNB2-CDC2 complex)
PEX1, PEX26, PEX6 (Pex26-Pex6-Pex1 complex)
CDH5 (PAR-6-VE-cadherin complex, endothelial)
BLM, MSH2, MSH6, RAD51, TP53 (MSH2/6-BLM-p53-RAD51 complex)
CBX2, COMMD3-BMI1, PCGF2, PHC1 (Bmi1-Mel18-Mph1-M33 polycomb repressor complex)
CDC42, PARD6B (PAR6-CDC42 complex)
AXIN1, DAXX, HIPK2, TP53 (DAXX-Axin-p53-HIPK2 complex)
COG5, COG6, COG7 (COG5-COG6-COG7 subcomplex)
CCNB1, CDK1 (CyclinB1-Cdc2 complex)
CREB1, FHL3 (FHL3-CREB complex; A protein complex that contains CREB and FHL3, and is involved in transcriptional regulation. (Gene Ontology, GO_0034981))
NUP107, NUP133, NUP160, NUP98 (NPC subcomplex (NUP98, NUP107, NUP133, NUP160))
AURKB, BIRC5, CDCA8, INCENP (Chromosomal passenger complex CPC (INCENP, CDCA8, BIRC5, AURKB))
CCN2 (CTGF/Hcs24-actin complex)
VEGFD, NRP2 (NRP2-VEGFD complex, heparin dependent)
NAA15, XRCC5, XRCC6 (Ku antigen-NARG1 complex)
OCRL (Ocrl-Cdc42 complex)
CCNA2, CDK1 (CDC2-CCNA2 complex)
CCNC, CDK8, MED1, MED6, MED7 (CCNC-CDK8-MED1-MED6-MED7 xcomplex)
COG1, COG5, COG6, COG7, COG8 (COG1-COG8-COG5-COG6-COG7 subcomplex)
APC, SCRIB (SCRIB-APC complex; A protein complex that contains the Scribble protein (a cell polarity determinant) and the tumor suppressor protein adenomatous polyposis coli (APC); may be involved in the control of cell proliferation. (Gene Ontology, GO_0034749))
ACTB, EP400, RUVBL1, RUVBL2, TRRAP (p400-associated complex)
CDK1, ESPL1 (ESPL1-CDC2 complex)
CDC37, HSP90AB1, LRRK2 (HSP90-CDC37-LRRK2 complex)
AURKB, BIRC5, CDCA8 (Chromosomal passenger complex CPC (CDCA8, AURKB, BIRC5))
KAT2B, TACC2, TACC3 (Chromatin remodeling complex (TACC2, TACC3, PCAF))
CDH23, USH1C (CDH23-harmonin transmembrane complex)
CPSF6, ITCH, NUDT21, POLR2A (CPSF6-ITCH-NUDT21-POLR2A complex)
CAND1, CUL4A, RBX1 (CAND1-CUL4A-RBX1 complex)
